Organism: Homo sapiens
Source: Orphanet rare diseases and associated genes

Associated genes (1):
- SECISBP2 (SECIS binding protein 2): disease-causing germline mutation(s), PMID:16228000 PMID:19602558

Disease: Short stature-delayed bone age due to thyroid hormone metabolism deficiency
Short stature-delayed bone age due to thyroid hormone metabolism deficiency is a rare, genetic congenital hypothyroidism disorder characterized by mild global developmental delay in childhood, short stature, delayed bone age, and abnormal thyroid and selenium levels in serum (high total and free T4 concentrations, low T3, high reverse T3, normal to high TSH, decreased selenium). Intellectual disability, primary infertility, hypotonia, muscle weakness, and impaired hearing have also been reported.
Identifier: ORPHA:171706
Parent terms: is a Syndrome of reduced sensitivity to thyroid hormone
